# interleukin-23 complex

Organism: Canis lupus familiaris
Source: Gene Ontology annotations
Aspect: cellular component
Evidence codes: IBA biological aspect of ancestor; IEA electronic annotation

A protein complex that is composed of an interleukin-23 alpha (p19, product of the IL23A gene) and an interleukin-12 beta (p40, product of the IL12B gene) subunit and is secreted into the extracellular space.

Genes annotated directly (2):
- IL12B (interleukin 12B): part of, IEA
- IL23A (interleukin 23 subunit alpha): part of, IBA; IEA

Identifier: GO:0070743
Synonyms: IL-23 complex
Parent terms: is a extracellular protein-containing complex
